# Satb2 (special AT-rich sequence binding protein 2)

Organism: Mus musculus
Source: DoRothEA, low-confidence levels D and E
Confidence scale: A (highest, curated) to E (lowest, predicted from motifs or co-expression)

Confidence E, negative mode of regulation (1):
- Trp63 (transformation related protein 63)

Confidence E, positive mode of regulation (161):
Fam234b, Padi2, Macir, Plod3, Peak1, Cdc42se2, Mcu, Chst13, Tbx18, Cep19, Rbm3, P3h4, Fhdc1, 5730409E04Rik, Galns, Pacc1, Ak1, Itsn1, Tmem140, Pole4, Far2, Tmem139, Htatip2, Msh4, Cldn15,
Xpo1, Nudt9, Bpnt1, Plcb3, Doc2a, Sirpa, Slco3a1, Mecom, Bri3bp, Snph, Prkcd, Slc23a3, Erbb2, Mtmr11, Lrp11, Cask, Zdhhc23, Ccl28, Ugt8a, Casp6, Stat6, Fastkd1, Lasp1, Aida, Nectin3,
Foxd2, Rftn2, Sirpb1c, Hp1bp3, Zdhhc7, Dok4, Fryl, Mast3, Grtp1, Upf3b, Tmt1b, Rmnd5a, Ints8, Sipa1l3, Anks6, Dna2, Jrkl, Tsga10, Dnajc9, Dnaaf11, Abhd3, Slc67a2, Stam2, Slc22a23, Ap3s1,
Plekhh1, Steap1, Qtman, Sirpb1a, Wasf1, Skap2, Poglut2, Dmxl2, Syngap1, Epcam, Men1, Cd164, Rftn1, Ddr2, Cybrd1, Chrd, Cdk13, Erlin1, Cct6b, Slc35d1, Tbc1d8b, Tasor, Popdc1, Rad52, Kif3b,
Ntan1, Dpysl2, Tpbg, Nmnat1, Mex3a, P4ha2, Sema4f, Acsl5, Rcn3, Nova2, Tram2, Lhx6, Tbck, Gbgt1, Pofut4, Thada, Lrrc75a, Plch1, Plin1, Clic5, Casp7, Shox2, Prrx1, Slc26a6, Hnrnpm,
Cnnm2, Abcc3, Onecut2, Olfml2b, Timeless, Gpbp1l1, Lpin3, Hacd2, Wipf2, Mcub, Ubqln4, Abcc2, Trim36, Gpx8, Xylb, Hoxa3, Papss2, Fzd8, Dhrs11, Npl, Slc51b, Slc44a1, Tmem54, Wscd1, Sirpb1b,
Shroom1, Adamts10, Papolg, Pank1, Slc25a24, Gipc2, Slc46a1, Aldh18a1, Sctr, D030056L22Rik, Pex26
